Gene list: TG(22:4(7Z,10Z,13Z,16Z)/20:2n6/o-18:0)
Species: Homo sapiens
Database: Harmonizome dataset HMDB Metabolites of Enzymes
Link: http://www.hmdb.ca/metabolites/HMDB54801
Set type: metabolite
Association: protein-metabolite associations by manual literature curation
Measurement: association by literature curation

Genes (34):
- APOA1 (apolipoprotein A1)
- APOA4 (apolipoprotein A4)
- APOA5 (apolipoprotein A5)
- APOB (apolipoprotein B)
- APOC3 (apolipoprotein C3)
- APOE (apolipoprotein E)
- CD36 (CD36 molecule (CD36 blood group))
- CEL (carboxyl ester lipase)
- CES1 (carboxylesterase 1)
- CETP (cholesteryl ester transfer protein)
- CPT1A (carnitine palmitoyltransferase 1A)
- CPT1B (carnitine palmitoyltransferase 1B)
- CPT2 (carnitine palmitoyltransferase 2)
- DGAT1 (diacylglycerol O-acyltransferase 1)
- DGAT2 (diacylglycerol O-acyltransferase 2)
- LIPA (lipase A, lysosomal acid type)
- LIPC (lipase C, hepatic type)
- LIPE (lipase E, hormone sensitive type)
- LIPF (lipase F, gastric type)
- LIPG (lipase G, endothelial type)
- LPL (lipoprotein lipase)
- MGLL (monoglyceride lipase)
- MOGAT1 (monoacylglycerol O-acyltransferase 1)
- MOGAT2 (monoacylglycerol O-acyltransferase 2)
- MOGAT3 (monoacylglycerol O-acyltransferase 3)
- MTTP (microsomal triglyceride transfer protein)
- P4HB (prolyl 4-hydroxylase subunit beta)
- PLB1 (phospholipase B1)
- PNLIP (pancreatic lipase)
- PNLIPRP1 (pancreatic lipase related protein 1)
- PNLIPRP2 (pancreatic lipase related protein 2 (gene/pseudogene))
- PNPLA3 (patatin like domain 3, 1-acylglycerol-3-phosphate O-acyltransferase)
- PNPLA4 (patatin like domain 4, phospholipase and triacylglycerol lipase)
- SLC27A1 (solute carrier family 27 member 1)
